# pharyngeal-intestinal valve

Organism: Caenorhabditis elegans
Source: WormEnrichr library Anatomy GeneRIF Predicted zscore
Set type: genes predicted for the term from their co-expression with genes already linked to it

Genes (200):
Y44A6D.3 K12B6.9 swt-1 spat-2 F09F7.5 magu-2 soc-2 sqst-1 Y48G9A.9 pqm-1 vha-14 nrfl-1 unc-15 dlk-1 F18G5.6 cal-5 ZC443.3 C07E3.3 tps-1 kin-2 lpin-1 ppm-2 F26F12.3 F46H5.7 ipla-7
F09G2.1 nkb-3 egal-1 sem-4 T19D12.2 timp-1 pmpl-1 lin-1 rab-7 scpl-1 zig-9 ell-1 nhr-1 mlck-1 T02C5.1 vha-8 frm-7 lro-1 sos-1 dmd-7 C04F12.8 faah-1 rsbp-1 tag-196 rga-5
K03A11.5 rcan-1 flr-1 M04C3.1 nhr-19 F57A8.1 ptb-1 cdc-50.B vab-9 pptr-1 pqn-18 ipp-5 F54D1.6 nhx-4 sma-10 C49A9.9 iff-2 aakg-4 bgal-1 tax-6 glna-2 eat-16 mlk-1 mab-31 R06A10.4
mmad-1 vha-13 unc-43 csnk-1 lec-2 Y43E12A.2 nhr-31 rfip-1 kin-29 T18D3.6 rskn-2 C34B4.4 pkc-2 nlp-40 nhr-27 kola-1 pes-4 F07H5.4 gei-15 plc-3 ccch-1 nhr-100 C02B10.3 F49E2.2 egl-44
F29B9.8 kola-3 elt-3 twk-18 gid-2 plpp-1.1 clp-4 math-41 trpa-2 T10B10.4 hlh-30 catp-1 kgb-1 F53A10.2 Y51A2D.13 C32F10.4 vha-19 ptp-4A2 rpl-11.2 unk-1 M117.1 R07C12.2 maa-1 magu-4 Y54G2A.11
rpl-18A nhr-14 acs-12 T19C3.4 F49E2.5 F16F9.1 sqst-2 saeg-1 aakb-1 svh-2 bam-2 cnb-1 unc-87 ras-1 mlc-3 pqn-89 dsh-1 clh-1 ZK1128.7 C36E6.2 apl-1 pkc-1 B0286.1 T05F1.11 txt-19
let-23 C17H11.6 sek-1 inx-5 C24B9.3 T13H5.1 osta-2 unc-83 unc-96 Y51H4A.25 cdgs-1 F48D6.4 B0507.2 pph-1 ifbp-1 inx-17 dim-1 sesn-1 C18B2.4 crtc-1 mca-2 alh-8 fbxl-1 asp-13 ifc-2
tsp-15 acs-17 F13C5.5 acl-12 W06H8.6 dnj-20 slc-25A10 tmem-184 F54E4.3 hlh-11 F14B8.6 adah-1 jph-1 C25E10.12 vhp-1 svop-1 vha-3 fos-1 C15H9.9 nhr-97 C39H7.4 apm-1 ncr-1 C53C7.5 fkh-9
